# Lhx2 (LIM homeobox protein 2) (part 2 of 3)

Organism: Mus musculus
Source: UniBind robust binding sites
Method: ChIP-seq peaks with a well-placed motif match, within 1000 bases of a transcription start site; from most of the collection's experiments

Genes with a site, most supported first, continued:
ENSMUSG00000073656, Unc80, Kansl1l, Spag16, Fn1, Apol7d, ENSMUSG00000094655, ENSMUSG00000094050, Tmem169, Pecr, Igfbp2, ENSMUSG00000099877, Arpc2, Aamp, Pnkd, ENSMUSG00000100553, Gm28387, Farsb, Serpine2, Dock10, Gm37645, Mir6344, Rhbdd1, Trip12, Fbxo36,
Slc16a14, Ptma, Prss56, Gigyf2, Ngef, Neu2, Inpp5d, Sag, Ugt1a6a, Spp2, Sh3bp4, C030007H22Rik, Gm37297, Gm28723, Cops8, Or6b2, Otos, Pask, Ppp1r7, Fam174a, St8sia4, Panct2, Cdh20, ENSMUSG00000100247, Kdsr,
Serpinb10, Clasp1, Gm26080, Mir6346, ENSMUSG00000101179, Epb41l5, Ptpn4, ENSMUSG00000101224, Tmem177, Insig2, Gm37174, Ddx18, Actr3, Gm28706, Nckap5, Gm23370, ENSMUSG00000106489, Zranb3, R3hdm1, Mcm6, Gm25384, Gm29597, Cxcr4, Gm16081, Pfkfb2,
Gm29427, Rassf5, Slc41a1, Gm37120, Nuak2, Gm26616, Snrpe, Lax1, Btg2, Gm8618, Ppp1r12b, Ube2t, Ptpn7, Ptprv, Rnpep, Shisa4, Ipo9, Tnnt2, Kif21b, Gm15850, Zfp281, Platr23, ENSMUSG00000104118, ENSMUSG00000102277, Ptprc,
Nek7, Lhx9, ENSMUSG00000065275, ENSMUSG00000099808, Crb1, Zbtb41, Aspm, Rgs13, Gm22681, Pla2g4a, Ptgs2os2, Hmcn1, Rnf2, Niban1, Edem3, Gm38238, Rgl1, Ncf2, Shcbp1l, Dhx9, Npl, Rgs8, Glul, Acbd6, Lhx4,
Gm38113, Tdrd5, ENSMUSG00000103705, Tor3a, Ralgps2, ENSMUSG00000101905, Gm37682, Tnr, Cacybp, 4933417C20Rik, Gm37634, ENSMUSG00000102817, Gm37638, Pigc, Gm38304, 4930558K02Rik, Scyl3, Gm37184, 1700029M03Rik, Tbx19, Creg1, Gm16565, ENSMUSG00000102363, Tada1, Gm37982,
Mgst3, Cfap126, Mpz, Sdhc, Pcp4l1, Tomm40l, Adamts4, Ufc1, Pfdn2, Nit1, Gm37154, F11r, Alyref2, ENSMUSG00000094668, Gm37450, Ly9, Slamf7, Gm37010, Slamf1, Cd84, Slamf6, Gm37065, ENSMUSG00000089803, ENSMUSG00000092085, Igsf8,
Kcnj10, Slamf9, Or6k4, Opn3, Chml, ENSMUSG00000093132, Gm37706, Gm26801, Gm37858, ENSMUSG00000099303, Drc8, Psen2, Gm37033, Gm37984, Acbd3, Gm38293, H3f3a, H3f3aos, Cnih3, ENSMUSG00000089429, Gm38359, 1700047M11Rik, Trp53bp2, ENSMUSG00000073482, Mia3,
Taf1a, Gm38108, Dusp10, 1700056E22Rik, Mark1, Gm34882, Eprs1, ENSMUSG00000097261, 9630028B13Rik, Gm37849, Rrp15, ENSMUSG00000097784, 1700023G09Rik, Esrrg, Ush2a, ENSMUSG00000104464, Prox1, Prox1os, Flvcr1, Atf3, D730003I15Rik, ENSMUSG00000103114, Gm37432, ENSMUSG00000102246, Lpgat1,
Gm38037, Slc30a1, 1700034H15Rik, Rcor3, Gm10516, Gm37055, ENSMUSG00000094131, Hhat, A730013G03Rik, ENSMUSG00000100872, A330023F24Rik, Gm37027, Cr1l, Cr2, ENSMUSG00000080655, Plekhg1, Akap12, Mtrf1l, Nup43, Ginm1, B430219N15Rik, Gm48614, Sash1, ENSMUSG00000112146, Phactr2,
Gm24343, Gm48844, Gm47760, Abracl, Reps1, Arfgef3, Gm32926, Gm33056, ENSMUSG00000110958, Pex7, Map3k5, Myb, Hbs1l, Raet1e, H60b, Gm26528, Mir7663, Tbpl1, Gm47843, Taar4, Taar7d, Taar7e, Gm40614, Med23, Epb41l2,
Echdc1, ENSMUSG00000110830, Rnf146, Gm30698, Zup1, Tspyl1, Tspyl4, Gm26564, Hdac2, ENSMUSG00000097742, Traf3ip2, Gm16364, Rev3l, Traf3ip2os1, Slc60a2b, ENSMUSG00000097890, Gtf3c6, Wasf1, Cdc40, Fig4, Cd164, Cep57l1, ENSMUSG00000085666, Snx3, Nr2e1,
Ostm1, ENSMUSG00000111293, Pdss2, ENSMUSG00000111368, Gm47927, 4933404K13Rik, Qrsl1, Rtn4ip1, Crybg1, ENSMUSG00000075162, Gm35028, Popdc1, Gm47504, Gpx4-ps2, Sim1, Dcbld1, Pkib, LOC100504180, Duxf3, Ranbp2, Ccdc138, Gm23223, Anapc16, Ascc1, Gm36750,
Pldi, Sgpl1, ENSMUSG00000112710, Vps26a, Kifbp, ENSMUSG00000105203, Dna2, Hnrnph3, Pbld2, Herc4, ENSMUSG00000045391, Jmjd1c, Nrbf2, Ado, Gm47078, Rhobtb1, A930033H14Rik, Cdk1, Ank3, Mrln, Gm33979, Gm48022, Zwint, Pcdh15, Specc1l,
Gm5779, Snrpd3, Gucd1, Derl3, Pcnt, Gm35721, Ube2g2, Gm56820, ENSMUSG00000112641, Rrp1, Gm47015, Tpgs1, Prtn3, Kiss1r, R3hdm4, Arid3a, Gpx4, Atp5f1d, Cirbp, Gm15122, Pcsk4, Reep6, Mbd3, Ap3d1, Timm13,
Lmnb2, Gadd45b, Snord37, Dapk3, Tjp3, Cactin, Mir1191b, Ncln, Tle6, BC025920, Sirt6, Gm10778, Zfp873, AU041133, Glt8d2, ENSMUSG00000088270, Nopchap1, Aldh1l2, Appl2, Ckap4, Tcp11l2, Fhl4, Tmem263, Cry1, Fbxo7,
ENSMUSG00000097692, Ascl1, Washc3, Gnptab, Mybpc1, Utp20, Actr6, Gm47591, Rmst, Gm32468, Mir1931, Elk3, Gm17745, Gm4792, Gm29684, Socs2, 5730420D15Rik, Mrpl42, Gm33377, Gm47719, Gm47718, ENSMUSG00000094523, Gm48505, Poc1b, LOC118567817,
Gm20110, Cep290, Tmtc3, Mgat4c, Ccdc59, Mettl25, Gm29685, Ppp1r12a, Syt1, Gm48851, ENSMUSG00000088553, Atxn7l3b, ENSMUSG00000097185, Rab3ip, ENSMUSG00000112627, Frs2, Yeats4, Gm48772, Rap1b, ENSMUSG00000112470, Saxo6, ENSMUSG00000112402, Gm47480, Grip1os3, Helb,
Msrb3, ENSMUSG00000086522, Gm10741, ENSMUSG00000112846, Gns, ENSMUSG00000111926, Gm50454, Tbk1, Xpot, Srgap1, Ppm1h, Mon2, Usp15, ENSMUSG00000099088, Gm4129, Gm22958, ENSMUSG00000112208, Gm30539, Tsfm, Dtx3, F420014N23Rik, Mbd6, ENSMUSG00000092593, Stat6, Tac2,
Prim1, Spryd4, Timeless, Cnpy2, Ankrd52, Gm26347, Erbb3, Rps26, Ikzf4, Dgka, Dnajc14, Tmem198b, Ormdl2, Sarnp, Bloc1s1, ENSMUSG00000107648, Or6c38, Or6c201, ENSMUSG00000112195, Gm31793, ENSMUSG00000082658, Patz1, Rnf185, 8430429K09Rik, Osbp2,
Pes1, Osm, Lif, Mtmr3, Gm11961, Zmat5, Thoc5, Ccdc117, Urgcp, Ube2d-ps, Nudcd3, A730071L15Rik, Tmed4, H2az2, Gm22123, Ccm2, Gm24000, Tbrg4, ENSMUSG00000086584, Sec61g, Etaa1, ENSMUSG00000086468, 8430419K02Rik, ENSMUSG00000103828, Actr2,
Lgalsl, Vps54, Gm12052, ENSMUSG00000092626, Gm24917, Commd1, Bcl11a, Fancl, Gm12713, Cfap36, Ccdc88a, Gm12094, ENSMUSG00000080906, Eml6, Gm8098, Asb3, Erlec1, Chac2, Hbq1b, Tlx3, Gm12116, Lcp2, Dock2, Spdl1, Gm12147,
Pttg1, Ccnjl, Ublcp1, Cyfip2, Med7, Snord96a, Gm5431, Ifi47, Or2o1, Mgat1, Or2y1d, Mapk9, Tbc1d9b, Sqstm1, Maml1, Nhp2, Trappc2b, Jade2, Cdkl3, Ppp2ca, ENSMUSG00000093006, Mir3061, Hspa4, Zcchc10, Rad50,
Il5, Gm12224, Lyrm7, Ccdc69, G3bp1, Gria1, Faxdc2, Gm12247, Sh3bp5l, Zfp672, Or2w3b, H2bc27, H2bc26, Trim17, H2ac25, H3f4, Or2aa1, Gm12714, ENSMUSG00000085551, Rai1, Top3a, Smcr8, Dhrs7b, Natd1, Specc1,
Trpv2, Trim16, ENSMUSG00000085113, Hs3st3b1, Cox10, ENSMUSG00000087497, Elac2, Myh3, ENSMUSG00000087058, ENSMUSG00000055134, Stx8, Cfap52, C78197, Ccdc42, Rpl26, Slc25a35, ENSMUSG00000088787, Per1, Aloxe3, Gucy2e, Rnf227, Cyb5d1, Naa38, Kdm6bos, Dnah2,
Fxr2, Gm12309, Eif4a1, Chrnb1, Acap1, 2810408A11Rik, Neurl4, Gps2, Ybx2, Bacc1, Pelp1, Med11, Mink1, Gm12315, Slc25a11, Rnf167, Pfn1, Rpain, Nup88, Derl2, Mis12, Pimreg, Med31, 4930563E22Rik, ENSMUSG00000088747,
ENSMUSG00000105756, P2rx5, Tax1bp3, Emc6, Or1e1, Or1e25, Cluh, Wdr81, Mir22hg, Slc43a2, ENSMUSG00000109715, Inpp5k, Tlcd3a, Cpd, Abhd15, Nufip2, Flot2, Mir7653, Supt6, Sdf2, Slc46a1, Ift20, Tnfaip1, Tmem97, Wsb1,
Omg, ENSMUSG00000070354, Evi2a, Utp6, Tefm, Psmd11, C030013C21Rik, Gm11417, Ccl2, Ccl12, Gm38577, ENSMUSG00000081828, Rffl, Slfn9, ENSMUSG00000111713, Slfn3, ENSMUSG00000083161, Slfnlnc, ENSMUSG00000064856, Ap2b1, Ccl4, Heatr6, Hnf1b, Znhit3, Gm11439,
Usp32, Chct1, Brip1, Tubd1, Rps6kb1, Ska2, Prr11, ENSMUSG00000096205, ENSMUSG00000098925, ENSMUSG00000105115, Supt4a, Msi2, Akap1, Scpep1, Gm525, Acsf2, Lrrc59, Ppp1r9b, Pdk2, Ngfr, Gngt2, Igf2bp1, Gm29202, Gm37179, Hoxb8,
Hoxb4, Snx11, Nfe2l1, Sp2, Kpnb1, Snora21, Rpl23, Lasp1, B230217C12Rik, Fbxo47, Gm11630, Rpl19, Med1, Cdk12, Nr1d1, Smarce1, Eif1, Jup, Klhl11, Dnajc7, Stat5b, Stat5a, Atp6v0a1, Psmc3ip, Plekhh3,
Cntnap1, Ccr10, Coa3, Cntd1, ENSMUSG00000086347, ENSMUSG00000064702, ENSMUSG00000065944, Dhx8, 4930417O22Rik, Dusp3, Cfap97d1, ENSMUSG00000087216, Cd300lg, Lsm12, Rundc3a, Grn, ENSMUSG00000086283, Nmt1, Arhgap27, Arf2, Mapt, Gm11659, Cdc27, Myl4, ENSMUSG00000086222,
Tlk2, LOC115487808, Gm11672, Ftsj3, Psmc5, Cd79b, Icam2, Tex2, Pecam1, Milr1, Mir3064, Helz, ENSMUSG00000059706, ENSMUSG00000098991, Amz2, Wipi1, ENSMUSG00000086733, Abca5, Kcnj16, Gm11674, ENSMUSG00000078251, Cdc42ep4, ENSMUSG00000085844, Gm11691, Dnai2,
Btbd17, Nherf1, Nat9, Slc38a12, Sumo2, Grb2, Recql5, Sap30bp, Acox1, Ten1, St6galnac2, ENSMUSG00000056032, Mfsd11, Srsf2, Septin9, Gm11729, ENSMUSG00000054418, Tmc6, Afmid, Tk1, Cyth1, Cant1, ENSMUSG00000086306, Sgsh, Slc26a11,
A930037H05Rik, Rptor, Chmp6, Baiap2, Gm11767, Slc38a10, ENSMUSG00000085636, Reno1, 0610009L18Rik, Actg1, Mrpl12, Aspscr1, Cenpx, Lrrc45, Hmga1b, Ogfod3, Hexd, Cybc1, Narf, Fn3krp, Zfp750, Rab10, Dtnb, Dnmt3a, Dnajc27,
Cenpo, Ptrhd1, Pfn4, Fam228b, Fkbp1b, Ubxn2a, ENSMUSG00000112404, ENSMUSG00000111975, Laptm4a, Msgn1, Smc6, Gen1, Trib2, ENSMUSG00000097580, Gm48584, Gm48606, Gm48605, Slc66a3, Adam17, Gm49586, Rrm2, Mboat2, 2900060N12Rik, Gm17746, ENSMUSG00000113669,
Gm47713, Cmpk2, Rnaseh1, Gm20208, Lamb1, Dld, Bcap29, Prkar2b, Pik3cg, Gm16267, Atxn7l1, Tspan13, Crppa, ENSMUSG00000091007, Dgkb, Etv1, Lsmem1, Gm17056, Ifrd1, Gm7008, Mir1938, Dnajb9, Mir5627, Gm48181, Foxg1,
Gm40418, Scfd1, 1700031P21Rik, ENSMUSG00000096349, Baz1a, Gm20403, Brms1l, Mbip, Sec23a, Gemin2, Pnn, Mia2, Fancm, Gm47870, Mis18bp1, ENSMUSG00000113674, Lrr1, ENSMUSG00000052673, 5830428M24Rik, L2hgdh, Dmac2l, Cdkl1, Atl1, Map4k5, Gm48847,
Actr10, Arid4a, 3110056K07Rik, Timm9, 2700049A03Rik, Lrrc9, Dhrs7, Gm26709, Six1, Trmt5, Slc38a6, Cdc50b, Prkch, Gm8075, Hif1a, Ppp2r5e, Esr2, Zbtb25, Plekhg3, Mir5135, AI463170, Fntb, Fut8, 9430078K24Rik, ENSMUSG00000112545,
Exd2, Susd6, Gm47941, Map3k9, ENSMUSG00000113303, Gm47080, Zfyve1, Papln, Numb, Riox1, Gm26571, Fam161b, Coq6, Entpd5, Bbof1, Aldh6a1, Lin52, Abcd4, Dlst, Mlh3, Acyp1, Gstz1, Pomt2, Snw1, Nrxn3,
Dio2, Gm26512, Tshr, Cep128, Gtf2a1, Gm8378, Kcnk10, Gm47346, Ttc8, Gm26839, Gm47196, Gm19951, Gm10433, Gm48296, Gm40557, Gm53034, Ccdc88c, Tc2n, Golga5, Mir1936, Itpk1, Asb2, ENSMUSG00000090185, Otub2, Ppp4r4,
Serpina4-ps1, Syne3, Atg2b, Gskip, Vrk1, 1700121N20Rik, Gm16087, Gm16596, Gm27528, Mir1906-1, ENSMUSG00000098617, Meg3, ENSMUSG00000099132, ENSMUSG00000112940, Gm34785, Dync1h1, Gm35558, Hsp90aa1, Wdr20, Gm266, Gm15996, 5033406O09Rik, Rd3l, Tmem179, Zbtb42,
Cep170b, Pld4, ENSMUSG00000097476, Ighv9-2, ENSMUSG00000076688, Ighv8-3, Ighv8-4, Ighv8-6, ENSMUSG00000094787, Ighv8-7, Gm30948, Gm37511, Ighv8-9, ENSMUSG00000099299, ENSMUSG00000076731, Mir6388, Ighv8-13, ENSMUSG00000105984, Gm48618, Esyt2, Gm48079, Gm5441, Rapgef5, Itgb8, Tasor2,
Net1, ENSMUSG00000053499, Pitrm1, Pfkp, Gm9742, Larp4b, Gm47826, Zmynd11, Edaradd, Gm30239, Gm18262, Gng4, B3galnt2, Ggps1, Arid4b, Inhba, Mplkip, Sugct, ENSMUSG00000076746, Trgj1, Trim27, Zkscan4, Or2w4, H2ac13, H2bc13,
H4c11, H2ac15, ENSMUSG00000105580, H3c11, H2bc22, H2ac22, ENSMUSG00000106281, Zfp184, Gm11280, ENSMUSG00000104608, H4c9, ENSMUSG00000105433, Gm48356, Zfp322a, Abt1, C230035I16Rik, H4c8, Gm11335, H2ac10, ENSMUSG00000105109, H3c6, H2bc6, ENSMUSG00000080741, H1f2, H3c3,
H2ac5-ps, ENSMUSG00000106595, H4c1, H3c1, Slc17a4, Cmah, ENSMUSG00000084788, Gm22013, Gmnn, BC005537, ENSMUSG00000092093, A330102I10Rik, E2f3, Exoc2, Gm54771, Serpinb6b, Serpinb9, Tubb2b, Gm47157, Eci2, Gm48629, Gm48708, Fars2, Lyrm4, ENSMUSG00000114708,
Gm47730, Gm29458, Gm46411, Rreb1, Ssr1, Riok1, Cage1, Txndc5, ENSMUSG00000114638, Bloc1s5, Gm47400, Gm47348, ENSMUSG00000114491, Ofcc1, Gm9979, Tfap2a, Mir5124a, Gcnt2, ENSMUSG00000114662, Tmem14c, Sycp2l, Gm48570, Adtrp, Gm37698, Phactr1,
Gm33195, Gm2233, Gm33630, Gm5083, Gm34084, Dtnbp1, Mylip, Gm48325, Gm48581, ENSMUSG00000114810, Gm37238, ENSMUSG00000095214, Susd3, Cenpp, Nol8, Iars1, Gadd45g, Gm16248, 4833439L19Rik, Higd2a, Nop16, Rnf44, 5330429C05Rik, Lman2, Ddx41,
ENSMUSG00000114633, Caml, Tifab, Fbxl21, Smad5, ENSMUSG00000098328, ENSMUSG00000098614, ENSMUSG00000098732, Hnrnpa0, Kif27, Gm47918, Ntrk2, Naa35, Isca1, ENSMUSG00000089875, Gm48396, Gas1, Gm48488, ENSMUSG00000080666, Dapk1, ENSMUSG00000076246, Zfp935, Gm48812, Gm47584, Gm47602,
ENSMUSG00000089854, Ptch1, Ercc6l2, Slc35d2, Prxl2c, Gm7768, Gm48168, Zfp998, Gm49532, Zfp759, Zfp458, Zfp87, Gm26965, Zfp729a, ENSMUSG00000114923, ENSMUSG00000044081, Zfp65, Mtrr, Ube2ql1, Ice1, Mrpl36, Lpcat1, Tert, Trip13, Brd9,
Zfp72, Zfp825, Gm49763, Cast, Ell2, ENSMUSG00000114125, Gm48302, Glrx, Slf1, 2210408I21Rik, Arb2a, Nr2f1, Nr2f1os, ENSMUSG00000114639, ENSMUSG00000114522, Adgrv1, Mef2c, ENSMUSG00000050334, Mir9-2, Gm6411, Gm17750, Rasa1, Cox7c, ENSMUSG00000089940, Rps23,
Atg10, Msh3, Dhfr, Tent2, Arsb, Gm47210, Scamp1, Tbca, Zbed3, F2rl1, Iqgap2, Hmgcr, Ankrd31, Gcnt4, ENSMUSG00000114425, Rps18-ps4, Gm35215, Gtf2h2, Ccdc125, Kdg4, Ccnb1, Pik3r1, Cd180, Erbin, Nln,
Sgtb, Ppwd1, Cenpk, Adamts6, Rgs7bp, Rnf180, ENSMUSG00000059877, Dimt1, AI197445, Pde4d, Mir1904, ENSMUSG00000114307, Gm38397, 3110015C05Rik, Setd9-ps, Gm15287, Gm15326, Gm15322, Plpp1, Gzmk, Hspb3, Gm34586, Arl15, Ndufs4, Mocs2,
Emb, Gm17509, Nnt, ENSMUSG00000116207, Gm48265, Gm48603, Cep15, Gm49355, Fezf2, Gm11100, Nek10, Gm47743, ENSMUSG00000114586, Oxsm, Gm47794, Rarb, Gm48162, Rtraf, Gng2, Kcnk5, Gm24912, Gm48394, Ecd, Fam149b, Dnajc9,
Anxa7, Sec24c, Zswim8, Camk2g, Gm30108, Vdac2, Rps24, Gm26660, Ppif, Zcchc24, Arhgef3, Gm49616, Tasor, Ccdc66, Cacna2d3, Selenok, Prkcd, Uqcc5, Dnah1, Gm49217, Capn7, Sh3bp5, Ncoa4, Drgx, ENSMUSG00000115523,
Rbp3, Gm49202, ENSMUSG00000089021, Gm17155, Ptger2, Gm49364, Gnpnat1, Gm37257, Gm15222, Gmfb, Gm18811, Ktn1, ENSMUSG00000021846, Gm49154, Gm49156, 4933429O19Rik, Gm49204, Ap5m1, Exoc5, Gm48940, Or11h23, Gm48938, Klhl33, Osgep, Apex1,
Gm49038, Mettl3, Traj36, Rem2, 4931414P19Rik, Cdh24, Gm17606, ENSMUSG00000040840, Bcl2l2, Gm20521, Pabpn1, Gm29015, Thtpa, Pck2, Psme1, Emc9, Mcpt8, Parp4, Cpap, Mphosph8, 2410022M11Rik, Zmym2, Lats2, Gm49361, Micu2,
ENSMUSG00000097303, Gm19716, Spata13, Tnfrsf19, Sacs, Dleu2, ENSMUSG00000097997, ENSMUSG00000098626, Gucy1b2, Mir6541, Defb47, Rp1l1, Mir124a-1, Mir3078, Zfp395, Esco2, Ccdc25, Clu, Trim35, 1700001G11Rik, ENSMUSG00000114618, Stmn4, Dpysl2, Gm5464, Ebf2,
Cdca2, ENSMUSG00000114621, Stc1, ENSMUSG00000114833, R3hcc1, Rhobtb2, Bin3, Sorbs3, Polr3d, Mir320, Nudt18, Rb1, Htr2a, Rubcnl, Cog3, Slc25a30, Tpt1, Gm4285, Gtf2f2, Gpalpp1, Nufip1, Gm48969, ENSMUSG00000084431, Gm49003, Dnajc15,
Dgkh, Vwa8, Gm49016, Naa16, Kbtbd6, Wbp4, 9630013A20Rik, Diaph3, Pcdh9, Gm41231, ENSMUSG00000115821, Uchl3, ENSMUSG00000088971, Mir5130, Kctd12, Fbxl3, Scel, 4930432J09Rik, D130079A08Rik, Ndfip2, ENSMUSG00000115548, 9330188P03Rik, ENSMUSG00000092664, Gpc5, Mir6239,
Dct, Gpr180, Gm32093, 1700044C05Rik, Gm22379, Cldn10, Gm49179, Dnajc3, Rap2a, ENSMUSG00000095311, Gm5089, Gm9399, Gm54621, Selenop, Ghr, Ttc33, ENSMUSG00000087532, Ptger4, Rictor, Cplane1, Nipbl, Slc1a3, Il7r, Gm10389, Amacr,
Rxfp3, Zfr, Gm18714, Cdh12, ENSMUSG00000115840, Myo10, Mir7212, Trio, ENSMUSG00000115140, 9430069I07Rik, Rida, Pop1, Vps13b, Polr2k, Gm10384, Ncald, Ubr5, Gm49312, Gm35167, Klf10, Gm49097, Rims2, Oxr1, Sybu, Utp23,
Med30, Dscc1, Gm9920, Deptor, Zhx2, Derl1, Tbc1d31, Atad2, Gm22488, Anxa13, Fam91a1, Mtss1, ENSMUSG00000115646, Ndrg1, ENSMUSG00000091412, ENSMUSG00000116289, Chrac1, Ptk2, Gm49066, Dennd3, Slc45a4, Ptp4a3, Arc, Top1mt, Eef1d,
Tigd5, Zfp707, ENSMUSG00000116120, Puf60, Plec, Gpaa1, Hgh1, Mroh1, Ppp1r16a, 1110038F14Rik, Myh9, Foxred2, Gm49490, Mfng, Gga1, Ankrd54, Eif3l, Tmem184b, ENSMUSG00000093223, Dnal4, Cbx7, Rpl3, ENSMUSG00000105167, Mief1, Mir6957,
A430088P11Rik, Tnrc6b, Sgsm3, Gm49537, Xpnpep3, St13, Ep300, ENSMUSG00000080527, L3mbtl2, Rangap1, Tob2, Ndufb11b, Xrcc6, Desi1, Gm49488, Smim45, Pacsin2, Ttll1, Tspo, Mir6392, Parvb, Rtl6, Siral2, Lncppara, Ppara,
Trmu, Gm49548, ENSMUSG00000116171, Gm49469, Gm49470, ENSMUSG00000115880, B230214G05Rik, Pim3, ENSMUSG00000093394, Selenoo, Mapk11, C230037L18Rik, Lrrk2, Pdzrn4, Gxylt1, Zcrb1, Prickle1, Pced1b, Amigo2, Endou, Tmem106c, Drc2, ENSMUSG00000116223, 4930578M01Rik, Spats2,
Gm49458, Prpf40b, Nckap5l, Bcdin3d, Racgap1, Gm17349, Cox14, Gm16537, Gm17058, ENSMUSG00000090500, Tmt1a, ENSMUSG00000084688, Smagp, Atg101, Gm49499, Krt73, Sp7, Pcbp2, Hoxc13, Smug1, Copz1, Nckap1l, Pde1b, Mucl2, Zfp597,
Naa60, Gm20695, Coro7, Hmox2, Ubald1, Nudt16l1, Gm16861, Septin12, Smim22, Gm41414, Gm26159, Hapstr1, Gm30567, Ciita, Prm1, Litaf, ENSMUSG00000088543, ENSMUSG00000115911, Snn, Txndc11, Zc3h7a, Mir193b, Bfar, Pphln1-ps1, Ntan1,
ENSMUSG00000099314, Marf1, Mir484, Gm15868, Gm18334, Pkp2, Fgd4, Vpreb1a, Sdf2l1, Slc25a1, Ranbp1, Trmt2a, Arvcf, Septin5, Cdc45, Ufd1, ENSMUSG00000060811, Parl, ENSMUSG00000088049, Gm16618, Ece2, Ephb3, Map3k13, 1300002E11Rik, Tmem41a,
Senp2, Tra2b, Etv5, ENSMUSG00000084511, C730014E05Rik, BC106179, Gm49516, Fgf12, Atp13a4, Gm26569, Gm1968, Hes1, Lsg1, Ppp1r2, Gm46560, Cep19, Nrros, Rnf168, Tnk2, Iqcg, Rpl35a, Lmln, Snx4, Itgb5, Sec22a,
Kpna1, ENSMUSG00000086324, Wdr5b, ENSMUSG00000096186, ENSMUSG00000095319, ENSMUSG00000094639, ENSMUSG00000089118, Iqcb1, Eaf2, Rabl3, Gtf2e1, Cox17, ENSMUSG00000095464, Timmdc1, B4galt4, Igsf11, Gap43, 4932412D23Rik, Gm9968, Gtpbp8, Btla, Tagln3, Gm15640, Cd96, Nectin3,
Ift57, Cd47, Gm29686, Cblb, Alcam, Nfkbiz, Zbtb11, ENSMUSG00000102101, Pcnp, Impg2, Nit2, ENSMUSG00000097876, Ftdc2, Gabrr3, Crybg3, 4930453N24Rik, Chmp2b, Robo2, Rbm11, Gm15555, 4930578N18Rik, Gm45029, Mir99ahg, Gm21816, Gm11146,
ENSMUSG00000102562, Gm49591, Btg3, Gm49603, Gm2349, Mir155, Jam2, Gm6278, Rwdd2b, Cct8, B130034C11Rik, Cfap298, ENSMUSG00000116607, Gm49613, Gm49614, Atp5po, ENSMUSG00000087190, Smim11, Mir802, Gm30695, Dop1b, Gm49618, Get1, Ripk4, A630089N07Rik,
Tiam2, Tfb1m, 1700102H20Rik, Gm41517, 3300005D01Rik, Tulp4, ENSMUSG00000096780, Ezr, ENSMUSG00000116644, Cep43, Ccr6, Sft2d1, 4930506C21Rik, Gm49987, T2, Prkn, Pacrg, Map3k4, 4732491K20Rik, Gm49959, Mas1, Wtap, Sod2, ENSMUSG00000085705, Gm5091,
Psmb1, Pdcd2, Gm7177, Prdm9, Zfp960, Riok2, Gm53028, Lnpep, Zfp229, Zfp995, Zfp947, Zfp944, Zfp758, Zfp945, Zfp213, Zfp13, Paqr4, 9530082P21Rik, Flywch1, Gm16275, Flywch2, Elob, ENSMUSG00000117488, Tedc2, Rnps1,
D330041H03Rik, Eci1, E4f1, Mlst8, Syngr3, Hagh, Fahd1, Ift140, Cramp1, Telo2, Lmf1, Wdr24, Jmjd8, Stub1, Mettl26, Wfikkn1, Rab40c, D630044L22Rik, Decr2, Mrpl28, Luc7l, Itpr3, Smim29, Nudt3, ENSMUSG00000002250,
ENSMUSG00000066170, ENSMUSG00000097714, Stk38, Gm16195, BC004004, Mtch1, Rnf8, ENSMUSG00000098374, ENSMUSG00000117376, Glo1, ENSMUSG00000089622, Tff2, Gm50103, Ndufv3, Pknox1, Gm49999, Brd4, Gm26549, Akap8, Akap8l, Rasal3, Zfp563, Adamts10, Zfp414, Rab11b,
ENSMUSG00000090952, Zbtb22, Col11a2, Tap1, Psmb9, Psmb8, H2-Ob, Btnl1, Fkbpl, Gm20461, Dxo, Whr1, Lsm2, ENSMUSG00000073415, Sapcd1, Msh5, ENSMUSG00000096022, Clic1, Prrc2a, Gm17705, Tnf, Mir6975, H2-Q4, ENSMUSG00000079505, Gm52987,
Flot1, Tubb5, Abcf1, H2-T24, H2-T23, ENSMUSG00000073405, BC023719, Gm29402, Trim39, Ppp1r11, Or1o3, Or1o11, 9130008F23Rik, Glyatl3, Cenpq, Mmut, ENSMUSG00000117011, Slc25a27, Cyp39a1, Gm25783, Enpp5, Supt3, 1600014C23Rik, Gtpbp2, Ttbk1,
Mir6976, Mrpl2, Klc4, Ppp2r5d, Cnpy3, Bicral, Tbcc, Ccnd3, Tfeb, Mdfi, Foxp4, Gm20596, Trem1, Apobec2, Gm45330, ENSMUSG00000117009, Tbc1d5, Satb1, Gm5094, Kat2b, Pot1b, Plin5, Ticam1, Uhrf1, Clpp,
Slc25a23, Gpr108, Nudt12, Man2a1, Gm49866, Gm49871, Twsg1, Ankrd12, Ddx11, Arhgap28, Gm49949, Tgif1, Gm9320, Myl12b, Myom1, Spdya, Togaram2, Pcare, Gm49922, Gm49923, Lclat1, E330032C10Rik, Xdh, Yipf4, Ttc27,
Gm50021, Gm26124, Gpatch11, Cebpzos, Cdc42ep3, ENSMUSG00000117415, Gemin6, Arhgef33, Rpl21-ps7, Eml4, ENSMUSG00000117611, Zfp36l2, ENSMUSG00000098323, Six3, Gm28528, Prkce, Gm29168, Atp6v1e2, Rhoq, ENSMUSG00000117628, Socs5, 4833418N02Rik, ENSMUSG00000117351, Foxn2, Cul2,
ENSMUSG00000117519, Mpp7, Gm37148, Thoc1, Esco1, Gm18764, Gprasp3, Gm49970, Gm29992, Gm50097, Ss18, ENSMUSG00000117613, Gm50035, Cdh2, Klhl14, Asxl3, ENSMUSG00000086287, ENSMUSG00000117504, Zscan30, Zfp35, Celf4, Iws1, Map3k2, Apc, Srp19,
Fam13b, Nme5, Brd8, Kif20a, Egr1, Spata24, Gm50318, Gm41693, Pura, Cystm1, Pfdn1, Tmco6, ENSMUSG00000065145, Gm10544, Taf7, Pcdhgc4, Gm38182, Fchsd1, Dele1, 1700086O06Rik, Pcdh12, Spry4, ENSMUSG00000118257, Gm5820, Gpr151,
Ythdc2, Pggt1b, Tmed7, Eif1a, Ap3s1, Atg12, 1700044K03Rik, Dtwd2, Gm16283, Dmxl1, Tnfaip8, Snx2, Gm19466, Cep120, Gm50361, 9330117O12Rik, ENSMUSG00000104521, Lmnb1, Gm18087, Ctxn3, ENSMUSG00000086607, Minar2, Iigp1, Ndst1, Mir7220,
Csf1r, Hmgxb3, Ppargc1b, Mir145a, Grpel2, 1500015A07Rik, Gm9949, Fbxo38, Spink10, Nars1, Gm50352, Gm50354, Gm50353, ENSMUSG00000114210, Gm50221, Gm50228, Rax, Cplx4, Pmaip1, Seh1l, Gm26910, Ldlrad4, Poli, Elac1, ENSMUSG00000088144,
ENSMUSG00000076229, ENSMUSG00000117754, Smad7, Gm31933, Katnal2, A330094K24Rik, Setbp1, Adnp2, Rbfa, Slc66a2, Gm37015, ENSMUSG00000092973, ENSMUSG00000118057, ENSMUSG00000117842, 4930445N18Rik, Zfp516, Gm50415, Gm50416, Zfp407, Timm21, Fbxo15, Gm45871, Cpt1a, Cdk2ap2, Pitpnm1,
Rad9a, Gm30082, Grk2, Rbm4, Actn3, Zdhhc24, Ovol1, ENSMUSG00000117861, Ap5b1, Frmd8, Tigd3, Majin, Atg2a, Sf1, ENSMUSG00000079467, Rasgrp2, Rps6ka4, Gpr137, Bad, Stip1, ENSMUSG00000117937, Slc3a2, Stx5a, Taf6l, Lrrn4cl,
Uqcc3, Lbhd1, Gm49403, Mta2, ENSMUSG00000114220, Eef1g, Incenp, ENSMUSG00000118100, Gm50343, Gm50345, Fth1, Fen1, Tmem258, Myrf, Cd5, Ms4a1, Mpeg1, Fam111a, Gm50348, Prune2, ENSMUSG00000099316, Rorb, ENSMUSG00000118067, Anxa1, Gda,
Cemip2, Trpm3, Ptar1, Tjp2, Gm50378, Vldlr, Kcnv2, Pum3, Gm20407, Plpp6, Cdc37l1, Rcl1, Jak2, Pdcd1lg2, Ric1, Ermp1, Brd10, Gm50373, Il33, Rpl31-ps20, Asah2, Sgms1, Atad1, Stambpl1, Ch25h,
Gm26902, Lipa, Ifit3, Ifit1bl1, Kif20b, A830019P07Rik, Hectd2, ENSMUSG00000087579, Hhex, ENSMUSG00000089397, Fra10ac1, Cyp2c37, Pdlim1, Gm16027, Entpd1, Zfp518a, Mir8092, Blnk, Lcor, Arhgap19, Rrp12, Morn4, Zfyve27, Loxl4, Got1,
Dnmbp, Cpn1, ENSMUSG00000117958, Mir5114, Gm50334, Scd4, Ndufb8, Lzts2, ENSMUSG00000117848, Gm50196, Armh3, 4930505N22Rik, Pprc1, Elovl3, Gbf1, Fbxl15, Mir146b, Trim8, Arl3, Sfxn2, Cnnm2, Nt5c2, Sh3pxd2a, Stn1, Slk,
Gm50281, Gsto2, ENSMUSG00000092966, Itprip, Cfap58, ENSMUSG00000097636, Dusp5, Rbm20, Shoc2, Bbip1, Gm31912, Dclre1a, Nhlrc2, Ablim1, Fhip2a, B230217O12Rik, Atrnl1, Spmip5, Mir3086, Eno4, ENSMUSG00000043623, Fam204a, Prdx3, Grk5, Dclre1c,
Fam107b, Optn, Nudt5, Cdc123, Echdc3, Gm13391, Gm13389, ENSMUSG00000025783, Sfmbt2, Mir669h, Prkcq, Mindy3, Hacd1, ENSMUSG00000086340, Mir7655, Carlr, Armc3, ENSMUSG00000056329, Otud1, Etl4, Arhgap21, Gm13375, Enkur, Thnsl1, Nxph2,
Gm38383, Mrpl41, Tubb4b, C8g, Traf2, Phpt1, Ajm1, Rabl6, Ubac1, Surf2, Surf1, Cacfd1, Adamtsl2, AA645442, Gm25541, Gm13421, Ntng2, 6530402F18Rik, Med27, Urm1, Sh3glb2, Dolpp1, Crat, Ptpa, Fibcd1,
Nup214, ENSMUSG00000090157, Pomt1, ENSMUSG00000086216, Swi5, Golga2, Ptges2, Sh2d3c, 6330409D20Rik, Tor2a, Cfap157, Slc2a8, ENSMUSG00000085087, ENSMUSG00000085987, Pbx3, Phf19, Gm13448, Cntrl, Gm35202, Gm13446, Mrrf, Rbm18, ENSMUSG00000085141, Ptgs1, Zbtb6,
Strbp, Gm44443, Lhx2, ENSMUSG00000108210, ENSMUSG00000085201, Wdr38, ENSMUSG00000085755, Scai, Gm13452, Qtman, ENSMUSG00000098566, Gm13481, ENSMUSG00000085357, Rbm43, Tnfaip6, Arl5a, A430018G15Rik, Stam2, Galnt13, Nr4a2, Ermn, Acvr1, Upp2, Ccdc148, Dapl1,
Wdsub1, Tbr1, Dpp4, Ifih1, Galnt3, Gm28638, Gm37964, ENSMUSG00000081257, ENSMUSG00000088365, Gm37159, Gm38236, Spc25, Gm13633, Dcaf17, Mettl8, Dync1i2, ENSMUSG00000087789, Metap1d, Dlx1as, Itga6, ENSMUSG00000085439, Map3k20, 6430710C18Rik, Sp3, Sp9
